Organism: Mus musculus
Source: MSigDB 2026.2.Mm, Mammalian Phenotype Ontology

Members (333):
4933411K16Rik, Abca13, Abcc2, Abhd17c, Acacb, Acsm3, Adck2, Adcy3, Adgrb3, Adipor1, Agpat3, Agtr1a, Agtr2, Akap7, Aldh2, Alpl, Amfr, Ano3, Ap1ar, Arl14, Arpc1b, Arv1, Ash2l, Asl, Asphd1,
Atp2a2, Atp5if1, Atp7a, Atpaf1, Baz2b, Bbc3, Blcap, Bmi1, C3, Camk1, Card11, Casp8, Cbr2, Ccdc110, Ccr2, Cdipt, Cdkl2, Cep19, Cfap36, Cgref1, Chd7, Chd9, Chdh, Cidec, Cimip6,
Cisd2, Cldn2, Cldn23, Clptm1l, Cmah, Cnmd, Cnot4, Cnpy2, Cog2, Col10a1, Col1a1, Col1a2, Col4a3, Coq8a, Coq9, Cp, Cpa1, Cpb2, Csf1, Csk, Csnk1g3, Cth, Cyba, Cybc1, Cyp11b1,
Cyp19a1, Cyp2ab1, Dbn1, Dbnl, Dcaf5, Depdc5, Dnah1, Dsg2, Dst, Duoxa2, Dusp1, Eif4e3, Emg1, Epc2, Erc1, Esco1, Exoc6, Fam234b, Fam3a, Fasl, Fbn2, Fbrs, Fbxo42, Fbxo48, Fcgr3,
Fcmr, Fhip1b, Fkbp10, Fkbp9, Flywch1, Foxn1, Fto, Ftsj1, Fuom, G0s2, G3bp1, Galnt3, Gatm, Gcdh, Gckr, Gdap2, Gimap6, Glrb, Gmeb2, Gna11, Gosr2, Gpn1, Grhl3, Gulo, Gzf1,
H4c2, Has3, Hectd1, Hgsnat, Hibadh, Hmbs, Hnrnpab, Hr, Hsd17b4, Iah1, Ide, Ift20, Il2ra, Ing4, Irag1, Itch, Itgb8, Izumo1r, Kazn, Kbtbd8, Kctd15, Kctd9, Kif21b, Klhdc10, Kmt5b,
Krtcap2, Kyat1, Lbr, Ldha, Ldlrad1, Lhfpl4, Lhx1, Limd1, Lman1, Lmnb1, Lrig1, Lrig3, Lrrfip1, Lrrk1, Ltbp1, Ltn1, Lypla1, Lyplal1, Macroh2a1, Man2a1, Marcks, Mcfd2, Mcm10, Mgat4b, Mib2,
Miga2, Mocos, Ms4a7, Msmp, Mtarc1, Mtfmt, Mthfd2, Mtmr2, Mybpc3, Myd88, Myl2, Ndufb9, Ndufs3, Nf1, Nfe2l2, Nfkb1, Ngfr, Nlrc4, Nlrp1b, Nlrp2, Nlrp3, Nmi, Nos1ap, Nos2, Npcd,
Npr1, Npr2, Nr1i2, Nr2c2, Nrgn, Nrxn1, Nsun2, Nudt16l1, Nufip2, Nup62cl, Nxn, Oat, Or1e1c, Pak6, Pank1, Pcmt1, Pde10a, Pex3, Pfas, Pgc, Phactr1, Phex, Phf14, Phf7, Phykpl,
Pik3c3, Pik3cg, Pitx3, Pkd1, Pla2g4e, Plaat3, Polr3d, Prf1, Prkaa2, Prkab1, Prkra, Prrt2, Prss3b, Ptgs2, Ptpn11, Pwwp3a, Rasal3, Rbfox3, Relb, Ren1, Rgl3, Rhbg, Rhd, Rnf10, Rnf126,
Rps6kc1, Rrm2b, Rybp, S100a16, Sar1b, Sbf1, Scn4a, Sec24a, Secisbp2l, Selenbp1, Selenov, Serping1, Setd1a, Sfpq, Sik3, Slc12a1, Slc25a21, Slc2a12, Slc35d1, Slc35f1, Slc38a10, Slc38a2, Slc38a8, Slc4a5, Slco1b2,
Smad3, Smarcb1, Snx5, Snx8, Sox17, Spo11, Spred1, Sptbn1, Sst, St18, Stat1, Sucnr1, Supt7l, Syngr2, Sytl1, Tbc1d10a, Teddm1a, Tek, Tfeb, Tgfb1, Tlr2, Tlr4, Tm6sf2, Tmc6, Tmem116,
Tmem176a, Tmem212, Tmprss15, Tnfrsf1a, Tnxb, Trim27, Trim29, Trmt10a, Trp53, Tuft1, Twf1, Txnip, Tyw1, Ubp1, Ufl1, Uqcrh, Ush1c, Usp1, Usp12, Usp54, Vamp8, Vps13b, Wac, Wbp1l, Wbp2,
Wdr45, Wwox, Xylb, Zfp532, Zfp551, Zfp697, Zkscan14, Zmynd12

Gene list: MP_DECREASED_ENZYME_COENZYME_LEVEL
reduced level of any enzyme or their cofactors, that act as catalysts to induce chemical changes in other substances
Exact source: MP:0014449
